Progressive congenital scoliosis
Homo sapiens, Human Phenotype Ontology gene annotations

A progressive form of scoliosis with congenital onset.

Identifier: HP:0008458
Parent terms: is a Scoliosis

Genes with this phenotype in their diseases (2):
- PLOD1 (procollagen-lysine,2-oxoglutarate 5-dioxygenase 1): Ehlers-Danlos syndrome, kyphoscoliotic type 1 (OMIM:225400)
- STAC3 (SH3 and cysteine rich domain 3): Native American myopathy (ORPHA:168572, frequent)
